Organism: Gallus gallus
Source: Gene Ontology annotations
Aspect: biological process
Evidence codes: IBA biological aspect of ancestor; IEA electronic annotation

Genes annotated directly (3):
- NAAA (N-acylethanolamine acid amidase): involved in, IEA
- PLPP2 (phospholipid phosphatase 2): involved in, IEA
- SGPP2 (sphingosine-1-phosphate phosphatase 2): involved in, IBA; IEA

Further genes annotated to more specific terms (8):
- ACER1 (alkaline ceramidase 1)
- SPHK1
- ACER3 (alkaline ceramidase 3)
- SPTLC3 (serine palmitoyltransferase long chain base subunit 3)
- ACER2 (alkaline ceramidase 2)
- SPTLC1 (serine palmitoyltransferase long chain base subunit 1)
- AGK (acylglycerol kinase)
- ASAH1 (N-acylsphingosine amidohydrolase (acid ceramidase) 1)

GO term: sphingosine metabolic process
The chemical reactions and pathways involving sphingosine (sphing-4-enine), trans-D-erytho-2-amino-octadec-4-ene-1,3-diol, a long chain amino diol sphingoid base that occurs in most sphingolipids in animal tissues.
Identifier: GO:0006670
Synonyms: (4E)-sphing-4-enine metabolic process; (4E)-sphing-4-enine metabolism; sphing-4-enine metabolic process; sphing-4-enine metabolism; sphingosine metabolism
Parent terms: is a diol metabolic process; is a sphingoid metabolic process
Child terms with annotated genes: sphingosine biosynthetic process (8)
